# paget disease

Organism: Homo sapiens
Source: Enrichr library OMIM Expanded
Set type: genes associated with a disease
Resource: http://www.omim.org/downloads

Genes (83):
PPP2CA DRD2 NFKB1 FUS CAV1 GNAQ ARHGEF4 HNF1B GIPC1 PIK3R1 ARNT JAK2 PRKACA CAV3 NCOR2 RGS18 HMGA2 BUB1 CSNK2A1 CDX2 CRHR1 HDAC2 CTBP1 PTK2 PPARA
GNAI2 SQSTM1 HNF1A THRA RELA PTPRK GNAS PTGIR ADCY5 TSHR ADRB2 ADCY2 IQGAP1 EP300 EGFR APC ADORA2A TSHB CXCR2 VIPR1 GTF2B PLAG1 LHB CCND1 SMAD1
STAT3 OPRD1 CDK1 ADCY1 AHR JAK1 TFAP2A PTPRU HNF4A AIP AKAP13 DRD1 FOS VCP CSNK2A2 CREBBP PDB4 NHERF1 CGA TNFRSF11A AXIN2 POU2F1 PTPN13 LHCGR CREB1
CEBPA TNFRSF11B NR2F1 MEN1 CTNNB1 IGF1R KPNA2 HSP90AA1
